Organism: Homo sapiens
Source: Enrichr library lncHUB lncRNA Co-Expression
Set type: genes whose expression correlates most with the named gene across public RNA-seq samples
Resource: https://amp.pharm.mssm.edu/lnchub/

Genes (100):
- ABHD8 (abhydrolase domain containing 8)
- AGBL5 (AGBL carboxypeptidase 5)
- AHDC1 (AT-hook DNA binding motif containing 1)
- ALG8 (ALG8 alpha-1,3-glucosyltransferase)
- BABAM1 (BRISC and BRCA1 A complex member 1)
- BRD4 (bromodomain containing 4)
- BST2 (bone marrow stromal cell antigen 2)
- CARM1 (coactivator associated arginine methyltransferase 1)
- CCDC194 (coiled-coil domain containing 194)
- CCNA1 (cyclin A1)
- CEP164 (centrosomal protein 164)
- CHERP (calcium homeostasis endoplasmic reticulum protein)
- CHODL (chondrolectin)
- CLNS1A (chloride nucleotide-sensitive channel 1A)
- DCAF15 (DDB1 and CUL4 associated factor 15)
- DDA1 (DET1 and DDB1 associated 1)
- DHPS (deoxyhypusine synthase)
- DOK5 (docking protein 5)
- EMSY (EMSY transcriptional repressor, BRCA2 interacting)
- FBXW9 (F-box and WD repeat domain containing 9)
- GET3 (guided entry of tail-anchored proteins factor 3, ATPase)
- GJA8 (gap junction protein alpha 8)
- GPR156 (G protein-coupled receptor 156)
- GPR63 (G protein-coupled receptor 63)
- GTPBP3 (GTP binding protein 3, mitochondrial)
- HOOK2 (hook microtubule tethering protein 2)
- HOXC4 (homeobox C4)
- IFITM1 (interferon induced transmembrane protein 1)
- IFITM3 (interferon induced transmembrane protein 3)
- IMPG2 (interphotoreceptor matrix proteoglycan 2)
- INTS4 (integrator complex subunit 4)
- KCNK15 (potassium two pore domain channel subfamily K member 15)
- KCTD14 (potassium channel tetramerization domain containing 14)
- KCTD21 (potassium channel tetramerization domain containing 21)
- KLHL14 (kelch like family member 14)
- KLK7 (kallikrein related peptidase 7)
- KLK8 (kallikrein related peptidase 8)
- LPAR3 (lysophosphatidic acid receptor 3)
- LYPD1 (LY6/PLAUR domain containing 1)
- MAGEA11 (MAGE family member A11)
- MED26 (mediator complex subunit 26)
- MEIS1 (Meis homeobox 1)
- MOB1A (MOB kinase activator 1A)
- MRI1 (methylthioribose-1-phosphate isomerase 1)
- MRPL3 (mitochondrial ribosomal protein L3)
- MRPL34 (mitochondrial ribosomal protein L34)
- MRPL4 (mitochondrial ribosomal protein L4)
- MVB12A (multivesicular body subunit 12A)
- NACC1 (nucleus accumbens associated 1)
- NDUFC2 (NADH:ubiquinone oxidoreductase subunit C2)
- NDUFC2-KCTD14 (NDUFC2-KCTD14 readthrough)
- NPFFR1 (neuropeptide FF receptor 1)
- NR2F6 (nuclear receptor subfamily 2 group F member 6)
- NXNL2 (nucleoredoxin like 2)
- OR56A5 (olfactory receptor family 56 subfamily A member 5)
- PCNX3 (pecanex 3)
- PGLS (6-phosphogluconolactonase)
- PRICKLE3 (prickle planar cell polarity protein 3)
- PRKCI (protein kinase C iota)
- PTGS1 (prostaglandin-endoperoxide synthase 1)
- RAD23A (RAD23 nucleotide excision repair protein A)
- RASSF9 (Ras association domain family member 9)
- RAVER1 (ribonucleoprotein, PTB binding 1)
- RBM38 (RNA binding motif protein 38)
- RFX1 (regulatory factor X1)
- RLN3 (relaxin 3)
- SIN3B (SIN3 transcription regulator family member B)
- SLC44A2 (solute carrier family 44 member 2 (CTL2 blood group))
- SOX12 (SRY-box transcription factor 12)
- SPC24 (SPC24 component of NDC80 kinetochore complex)
- SPON1 (spondin 1)
- STX10 (syntaxin 10)
- TATDN1 (TatD DNase domain containing 1)
- TECR (trans-2,3-enoyl-CoA reductase)
- THRSP (thyroid hormone responsive)
- TMEM221 (transmembrane protein 221)
- TNPO2 (transportin 2)
- TP53TG3D (TP53 target 3D)
- TRIR (telomerase RNA component interacting RNase)
- TRMT1 (tRNA methyltransferase 1)
- UCP2 (uncoupling protein 2)
- UNC119 (unc-119 lipid binding chaperone)
- UVRAG (UV radiation resistance associated)
- WDR83 (WD repeat domain 83)
- WDR83OS (WD repeat domain 83 opposite strand)
- WIZ (WIZ zinc finger)
- WT1 (WT1 transcription factor)
- YJU2B (YJU2 splicing factor homolog B)
- ZFP92 (ZFP92 zinc finger protein)
- ZHX2 (zinc fingers and homeoboxes 2)
- ZMYND12 (zinc finger MYND-type containing 12)
- ZNF442 (zinc finger protein 442)
- ZNF443 (zinc finger protein 443)
- ZNF503 (zinc finger protein 503)
- ZNF564 (zinc finger protein 564)
- ZNF572 (zinc finger protein 572)
- ZNF709 (zinc finger protein 709)
- ZNF791 (zinc finger protein 791)
- ZNF799 (zinc finger protein 799)
- ZSWIM4 (zinc finger SWIM-type containing 4)

Set: LINC02843
